MAD1L1 (Homo sapiens): relations recorded in curated interaction databases

MAD1L1 interacts with ACAD8 (BioGRID) [PMID 35831314]; ALOX5 (IntAct/BioGRID) [PMID 25416956, 25910212, 32296183]; AMOTL2 (IntAct/BioGRID/HPRD) [PMID 16189514]; APC (IntAct/BioGRID) [PMID 26496610]; APEX1 (BioGRID) [PMID 28986522]; ASB7 (IntAct/BioGRID) [PMID 28514442]; ATG5 (IntAct/BioGRID) [PMID 32296183]; BAG5 (IntAct/BioGRID) [PMID 22863883, 25036637, 25416956, 26186194, 28514442, 32296183 and 1 more]; BDH2 (BioGRID) [PMID 33961781]; BIRC2 (BioGRID) [PMID 30181285]; BMP1 (IntAct/BioGRID) [PMID 28514442, 33961781]; BRD4 (BioGRID) [PMID 32416067, 35987950]; BRK1 (BioGRID) [PMID 33961781]; BTN2A1 (HPRD) [PMID 16189514]; BUB1B (IntAct) [PMID 24581499]; C6orf141 (IntAct/BioGRID) [PMID 28514442]; CAPN7 (IntAct/BioGRID) [PMID 32296183]; CAVIN1 (IntAct/BioGRID) [PMID 28514442, 33961781]; CBX3 (BioGRID) [PMID 36129980]; CCDC57 (IntAct/BioGRID) [PMID 32296183]; CCHCR1 (IntAct/BioGRID) [PMID 25416956, 29892012, 32296183]; CCNB1 (BioGRID) [PMID 30674583, 33961781]; CCNB2 (BioGRID) [PMID 33961781]; CCNF (BioGRID) [PMID 33729478]; CDC20 (IntAct/DIP/BioGRID) [PMID 21041666, 24581499, 25306918].
MAD1L1 interacts with CDC27 (BioGRID) [PMID 22100920]; CDC37 (IntAct/BioGRID) [PMID 32296183]; CDC5L (IntAct/BioGRID) [PMID 20467437]; CDK18 (IntAct/BioGRID) [PMID 32296183]; CENPE (IntAct/DIP) [PMID 26258632]; CFAP184 (BioGRID) [PMID 33961781]; CIMIP4 (IntAct/BioGRID) [PMID 32296183]; CLEC11A (IntAct/BioGRID) [PMID 26186194, 28514442, 33961781]; COIL (IntAct/BioGRID/HPRD) [PMID 16713569]; COP1 (BioGRID) [PMID 37689310]; CWF19L2 (IntAct/BioGRID) [PMID 25416956, 32296183]; ESR2 (BioGRID) [PMID 29509190]; FAM118B (BioGRID) [PMID 35831314]; FAM131C (IntAct/BioGRID/HPRD) [PMID 16189514]; FAM90A1 (IntAct/BioGRID) [PMID 32296183]; FAM9B (BioGRID) [PMID 33961781]; FBXO32 (BioGRID) [PMID 33462405]; FLNB (BioGRID) [PMID 22863883]; FOXJ2 (IntAct/BioGRID) [PMID 25609649]; FXR1 (IntAct/BioGRID) [PMID 21653829]; GAS8 (IntAct/BioGRID) [PMID 32296183]; GPKOW (IntAct/BioGRID) [PMID 32296183]; HAUS1 (IntAct/BioGRID) [PMID 25416956]; HDAC1 (BioGRID/HPRD) [PMID 15388328]; HDAC2 (BioGRID/HPRD) [PMID 15388328].
MAD1L1 interacts with HDLBP (BioGRID) [PMID 35831314]; HNRNPH1 (BioGRID) [PMID 26760575]; HNRNPL (BioGRID) [PMID 28611215]; HSPA1A (BioGRID) [PMID 33961781]; HSPA1B (BioGRID) [PMID 33961781]; HSPA2 (BioGRID) [PMID 33961781]; HSPA7 (BioGRID) [PMID 33961781]; HSPA8 (IntAct/BioGRID) [PMID 28514442, 33961781]; IKZF3 (BioGRID) [PMID 26186194]; ILF3 (BioGRID) [PMID 35831314]; KCNAB3 (IntAct/BioGRID) [PMID 26186194, 28514442, 33961781]; KIF9 (IntAct/BioGRID) [PMID 32296183]; KIFC3 (IntAct) [PMID 36357673]; LENG1 (IntAct/BioGRID) [PMID 32296183]; LGALSL (IntAct/BioGRID) [PMID 25416956, 32296183]; LMNA (BioGRID) [PMID 35831314]; LMO1 (IntAct/BioGRID) [PMID 32296183]; LMO3 (IntAct/BioGRID) [PMID 32296183]; LMO7 (BioGRID) [PMID 29158164]; LNX1 (IntAct/BioGRID) [PMID 32296183]; MAD2L1 (BIND/IntAct/DIP/BioGRID/HPRD) [PMID 9546394, 10660610, 11459826, 11707408, 11804586, 12006501 and 23 more]; MAD2L1BP (IntAct/BioGRID) [PMID 21772247, 22100920, 33961781]; MAPT (IntAct) [PMID 26269332]; MAX (HPRD) [PMID 10229200]; METTL21C (BioGRID) [PMID 23349634].
MAD1L1 interacts with MFAP1 (IntAct/BioGRID) [PMID 25416956, 32296183]; MLX (HPRD) [PMID 10593926]; MNT (BioGRID) [PMID 18271930]; NDC80 (HPRD) [PMID 12351790]; NEBL (IntAct/BioGRID) [PMID 25416956, 31515488, 32296183]; NEK2 (HPRD) [PMID 14978040]; NINL (IntAct/BioGRID) [PMID 16189514]; NONO (IntAct/BioGRID/HPRD) [PMID 16189514]; NPAS1 (BioGRID) [PMID 33961781]; NRDC (BioGRID) [PMID 22294699]; NTAQ1 (IntAct/BioGRID) [PMID 32296183]; NTRK1 (BioGRID) [PMID 25921289]; NUDC (BioGRID) [PMID 26344197]; NUDCD3 (BioGRID) [PMID 35831314]; PACRG (IntAct/BioGRID) [PMID 30021884]; PIBF1 (BioGRID) [PMID 32296183]; PLK4 (IntAct) [PMID 27107012]; PML (BioGRID) [PMID 30948704]; PPP1R18 (IntAct/BioGRID) [PMID 32296183]; PRAMEF12 (BioGRID) [PMID 33961781]; PRKACB (BioGRID) [PMID 34244791]; PSMA1 (IntAct/BioGRID) [PMID 25416956]; PTGR3 (IntAct/BioGRID) [PMID 28514442, 33961781]; RBCK1 (HPRD) [PMID 16189514]; RIGI (BioGRID) [PMID 32513696].
MAD1L1 interacts with RMDN1 (BioGRID) [PMID 35831314]; RNF8 (IntAct/BioGRID) [PMID 25416956, 31515488, 32296183]; RUSF1 (BioGRID) [PMID 33961781]; SCARA3 (BioGRID) [PMID 26186194]; SEC23A (BioGRID) [PMID 35831314]; SENP3 (BioGRID) [PMID 26511642]; SIGMAR1 (HPRD) [PMID 16189514]; SIN3A (BioGRID/HPRD) [PMID 11106735, 22783022]; SIN3B (HPRD) [PMID 11370785]; SLCO1A2 (BioGRID) [PMID 28514442, 33961781]; SNW1 (IntAct/BioGRID) [PMID 20467437]; SPATA18 (IntAct/BioGRID) [PMID 32296183]; SPATA2 (IntAct/BioGRID) [PMID 25416956]; STAT5B (BioGRID) [PMID 35831314]; STK24 (BioGRID) [PMID 26344197]; SUMO1 (BioGRID) [PMID 30948704]; SUMO2 (BioGRID) [PMID 30948704]; SUPT5H (IntAct/BioGRID) [PMID 27107012]; SYT17 (IntAct/BioGRID) [PMID 32296183]; SYT6 (IntAct/BioGRID) [PMID 32296183]; TCAF1 (IntAct/BioGRID) [PMID 32296183]; TEX11 (IntAct/BioGRID/HPRD) [PMID 16189514, 27107012]; TOP3B (BioGRID) [PMID 35748872]; TPM1 (IntAct/BioGRID) [PMID 25416956, 25910212, 26186194, 26871637, 28514442, 32296183 and 1 more]; TPM3 (IntAct/BioGRID) [PMID 21516116, 25416956, 25910212, 32296183].
MAD1L1 interacts with TPR (IntAct/BioGRID) [PMID 24581499, 24938596, 31588029]; TRAF1 (IntAct/BioGRID) [PMID 30021884]; TRIM27 (IntAct) [PMID 27107012]; TRIM29 (IntAct/BioGRID) [PMID 16189514, 25416956, 32296183]; TRIM67 (BioGRID) [PMID 36215168]; TRIP13 (BioGRID) [PMID 25012665]; TSC22D3 (IntAct/BioGRID) [PMID 25416956, 32296183]; TSGA10 (IntAct/BioGRID) [PMID 32296183]; TSHZ3 (IntAct/BioGRID) [PMID 25416956]; TUBGCP4 (BioGRID) [PMID 16189514]; UBC (BioGRID) [PMID 23314748]; UBTF (HPRD) [PMID 15282543]; USP15 (IntAct/BioGRID) [PMID 25416956, 32296183]; USP16 (BioGRID) [PMID 35831314]; VIM (IntAct) [PMID 27107012]; VPS28 (BioGRID) [PMID 26186194]; VRK1 (BioGRID) [PMID 28927264]; YJU2 (IntAct/BioGRID) [PMID 25416956]; YWHAG (IntAct/BioGRID) [PMID 36931259]; YWHAH (IntAct/BioGRID) [PMID 36931259]; ZC2HC1A (BioGRID) [PMID 35831314]; ZFR (BioGRID) [PMID 35831314]; ZRANB1 (BioGRID) [PMID 35944360]; ZSCAN32 (IntAct/BioGRID) [PMID 25416956]; ZW10 (IntAct/BioGRID) [PMID 15824131].
MAD1L1 interacts with ZZEF1 (BioGRID) [PMID 22863883].
MAD1L1 is in a complex with MAD2L1 (IntAct/CORUM) [PMID 14681455, 15694304].